# PD232225

Organism: Homo sapiens
Source: Probes & Drugs

Targets (5):
- MAPT (microtubule associated protein tau): biochemical pActivity 5.1
- FTL (ferritin light chain): biochemical pActivity 5.25
- MEN1 (menin 1): biochemical pActivity 4.5
- KMT2A (lysine methyltransferase 2A): biochemical pActivity 4.5
- ALDH1A1 (aldehyde dehydrogenase 1 family member A1): biochemical pActivity 4.95
